# Ep, Blood

Organism: Homo sapiens
Source: singleCellBase
Tissue: Blood

Markers, PMID 32692727 (5):
AHSP HBA1 HBA2 HBB HBD

Papers: Risk-associated alterations in marrow T cells in pediatric leukemia
